Organism: Canis lupus familiaris
Source: Gene Ontology annotations
Aspect: biological process
Evidence codes: IBA biological aspect of ancestor; IEA electronic annotation

Genes annotated directly (2):
- CYB561D2 (cytochrome b561 family member D2): involved in, IBA; IEA
- CYBRD1 (cytochrome b reductase 1): involved in, IBA; IEA

GO term: ascorbate homeostasis
Any process involved in the maintenance of an internal steady state of ascorbate at the level of a cell.
Identifier: GO:0140576
Parent terms: is a carbohydrate homeostasis
